# liver vascular congestion

Organism: Mus musculus
Source: Mouse Genome Informatics, Mammalian Phenotype annotations of single-gene genotypes

obstruction of the normal flux of blood within the blood vessel network of the liver

Genes whose perturbation gives this phenotype (19):
- Gnmt (glycine N-methyltransferase): Gnmt<tm1Ymac>/Gnmt<tm1Ymac> PMID:17937387
- Casz1 (castor zinc finger 1): Casz1<Gt(CJ0565)Wtsi>/Casz1<Gt(CJ0565)Wtsi> PMID:25190801
- Spta1 (spectrin alpha, erythrocytic 1): Spta1<sph>/Spta1<sph> PMID:14451913
- Myh10 (myosin, heavy polypeptide 10, non-muscle): Myh10<tm2Rsad>/Myh10<tm2Rsad> PMID:9356462; Myh10<tm3.1Rsad>/Myh10<tm3.1Rsad> PMID:24825879
- Hey2 (hairy/enhancer-of-split related with YRPW motif 2): Hey2<tm1Mtc>/Hey2<tm1Mtc> PMID:12454287; Hey2<tm1Kkb>/Hey2<tm1Kkb> PMID:15297376
- Th (tyrosine hydroxylase): Th<tm1Rpa>/Th<tm1Rpa> PMID:7715703; Th<tm2Rpa>/Th<tm2Rpa> PMID:7715703
- Epha3 (Eph receptor A3): Epha3<tm1Abn>/Epha3<tm1Abn> PMID:17046737
- Lpl (lipoprotein lipase): Lpl<tm1Sem>/Lpl<tm1Sem> PMID:7759497
- Pecam1 (platelet/endothelial cell adhesion molecule 1): Pecam1<tm1Mak>/Pecam1<tm1Mak> PMID:15632011
- Dnm1l (dynamin 1-like): Dnm1l<Py>/Dnm1l<+> PMID:20585624
- Gbe1 (1,4-alpha-glucan branching enzyme 1): Gbe1<m1Yty>/Gbe1<m1Yty> PMID:21075835
- Trex1 (three prime repair exonuclease 1): Trex1<tm1.1Fwpe>/Trex1<tm1.1Fwpe> PMID:25848017
- Scn5a (sodium channel, voltage-gated, type V, alpha): Scn5a<tm1.1Iba>/Scn5a<+> PMID:30144447
- Rap1gds1 (RAP1, GTP-GDP dissociation stimulator 1): Rap1gds1<tm1Ytk>/Rap1gds1<tm1Ytk> PMID:10793158
- Lif (leukemia inhibitory factor): Lif<tm1Stw>/Lif<tm1Stw> PMID:15702085
- Ccn3 (cellular communication network factor 3): Ccn3<tm1Cabo>/Ccn3<+> PMID:18289368; Ccn3<tm1Cabo>/Ccn3<tm1Cabo> PMID:18289368
- Epas1 (endothelial PAS domain protein 1): Epas1<tm1Rus>/Epas1<tm1Rus> PMID:9808618
- Morf4l1 (mortality factor 4 like 1): Morf4l1<tm1Kto>/Morf4l1<tm1Kto> PMID:15798182
- Ptger4 (prostaglandin E receptor 4 (subtype EP4)): Ptger4<tm1Bhk>/Ptger4<tm1Bhk> PMID:9363893

Identifier: MP:0010019
Synonyms: congested liver vasculature; hepatic vascular congestion
Parent terms: is a abnormal liver vasculature morphology; is a visceral vascular congestion
